Gene list: mmu-miR-1897-5p
Species: Mus musculus
Database: Enrichr library miRTarBase 2017
Set type: experimentally supported targets of a microRNA
Resource: http://mirtarbase.mbc.nctu.edu.tw/

Genes (40):
- Adra1b (adrenergic receptor, alpha 1b)
- Bmp2 (bone morphogenetic protein 2)
- Atp10b (ATPase, class V, type 10B)
- Hcn1 (hyperpolarization activated cyclic nucleotide gated potassium channel 1)
- Acot2 (acyl-CoA thioesterase 2)
- Ca10 (carbonic anhydrase 10)
- Utp25 (UTP25 small subunit processome component)
- Sp3 (trans-acting transcription factor 3)
- Slc16a6 (solute carrier family 16 (monocarboxylic acid transporters), member 6)
- Nedd4l (neural precursor cell expressed, developmentally down-regulated gene 4-like)
- Pld5 (phospholipase D family member 5)
- Gpx5 (glutathione peroxidase 5)
- Opa3 (optic atrophy 3)
- Maf (MAF bZIP transcription factor)
- Tspyl5 (testis-specific protein, Y-encoded-like 5)
- Kcnc3 (potassium voltage gated channel, Shaw-related subfamily, member 3)
- Cd69 (CD69 antigen)
- Atp2b2 (ATPase, Ca++ transporting, plasma membrane 2)
- Rpusd2 (RNA pseudouridylate synthase domain containing 2)
- Znrf1 (zinc and ring finger 1)
- Sco1 (SCO1 cytochrome c oxidase assembly protein)
- Nid1 (nidogen 1)
- Dcaf6 (DDB1 and CUL4 associated factor 6)
- Ccr9 (C-C motif chemokine receptor 9)
- Col4a1 (collagen, type IV, alpha 1)
- Mrpl19 (mitochondrial ribosomal protein L19)
- Slc10a2 (solute carrier family 10, member 2)
- Tmcc3 (transmembrane and coiled coil domains 3)
- Shisa3 (shisa family member 3)
- Homer1 (homer scaffolding protein 1)
- Btg2 (BTG anti-proliferation factor 2)
- Pcdhb4 (protocadherin beta 4)
- Rnf170 (ring finger protein 170)
- Cdh12 (cadherin 12)
- Itih5 (inter-alpha-trypsin inhibitor, heavy chain 5)
- Ccnd1 (cyclin D1)
- Nr3c1 (nuclear receptor subfamily 3, group C, member 1)
- Midn (midnolin)
- Zzz3 (zinc finger, ZZ domain containing 3)
- Klhl31 (kelch-like 31)
